microRNA: mmu-miR-19a-3p (part 3 of 3)
Species: Mus musculus
Database: DIANA-TarBase v9

Targets supported by HITS-CLIP, continued:
Sema3a, Sema3d, Sema4a, Sema4c, Sema4d, Sema4f, Sema6a, Sema6d, Sema7a, Senp1, Senp2, Senp5, Senp6, Senp7, Sephs2, Septin11, Septin2, Septin5, Septin6, Septin7, Septin8, Septin9, Serac1, Serbp1, Serinc1,
Serinc2, Serinc3, Serp1, Serpina10, Serpina1b, Serpina1c, Serpina3k, Serpina6, Serpinb1a, Serpinb6a, Serpinb6b, Serpinb8, Serpinb9, Serpinc1, Serpind1, Serpine1, Serpine2, Serpinf2, Serpinh1, Sertad2, Sertad4, Sesn1, Sesn3, Sestd1, Setbp1,
Setd1a, Setd1b, Setd2, Setd3, Setd5, Setd7, Setdb1, Setx, Sf3a1, Sf3a3, Sf3b1, Sf3b2, Sf3b3, Sf3b6, Sfi1, Sfmbt2, Sfpq, Sfrp2, Sft2d1, Sft2d3, Sfxn1, Sfxn5, Sgca, Sgcb, Sgcg,
Sgk1, Sgk3, Sgms1, Sgo1, Sgo2a, Sgpl1, Sgpp1, Sgsm3, Sgta, Sh2d1a, Sh2d3c, Sh3bgr, Sh3bgrl, Sh3bgrl2, Sh3bp2, Sh3d19, Sh3gl1, Sh3glb1, Sh3kbp1, Sh3pxd2a, Sh3pxd2b, Sh3rf1, Shank1, Shb, Shcbp1,
Shmt2, Shoc2, Shprh, Shroom2, Shtn1, Siae, Siah1a, Siah1b, Siah2, Sidt2, Sigirr, Siglec1, Sigmar1, Sik1, Sik2, Sik3, Sike1, Sil1, Sin3a, Sin3b, Sipa1, Sipa1l1, Sipa1l2, Siral2, Sirpa,
Sirt1, Sirt4, Sirt7, Six4, Ska2, Ska3, Skap1, Skap2, Ski, Skic3, Skida1, Skp1, Skp2, Sla, Slain1, Slain2, Slamf1, Slamf7, Slbp, Slc10a7, Slc11a2, Slc12a2, Slc12a4, Slc12a5, Slc12a6,
Slc12a7, Slc15a3, Slc15a4, Slc16a1, Slc16a10, Slc16a12, Slc16a3, Slc16a5, Slc16a6, Slc16a7, Slc17a2, Slc17a5, Slc17a6, Slc17a7, Slc19a2, Slc1a2, Slc1a3, Slc1a5, Slc20a1, Slc20a2, Slc22a1, Slc22a23, Slc22a5, Slc23a1, Slc23a2,
Slc25a1, Slc25a12, Slc25a13, Slc25a16, Slc25a17, Slc25a20, Slc25a22, Slc25a24, Slc25a25, Slc25a3, Slc25a32, Slc25a33, Slc25a36, Slc25a37, Slc25a39, Slc25a42, Slc25a47, Slc25a5, Slc25a51, Slc26a1, Slc26a2, Slc27a2, Slc27a5, Slc29a1, Slc29a2,
Slc29a3, Slc2a1, Slc2a2, Slc2a3, Slc30a1, Slc30a4, Slc30a5, Slc30a7, Slc30a9, Slc31a1, Slc31a2, Slc33a1, Slc35a1, Slc35a2, Slc35a3, Slc35a4, Slc35a5, Slc35b1, Slc35b2, Slc35b3, Slc35b4, Slc35d2, Slc35f5, Slc35f6, Slc36a1,
Slc36a4, Slc37a2, Slc37a3, Slc37a4, Slc38a1, Slc38a2, Slc38a3, Slc38a4, Slc38a9, Slc39a10, Slc39a11, Slc39a13, Slc39a14, Slc39a6, Slc39a9, Slc3a2, Slc40a1, Slc41a1, Slc41a2, Slc43a2, Slc43a3, Slc44a1, Slc44a2, Slc48a1, Slc4a4,
Slc4a7, Slc50a1, Slc52a2, Slc5a3, Slc61a1, Slc66a3, Slc6a1, Slc6a11, Slc6a13, Slc6a17, Slc6a19, Slc6a6, Slc6a8, Slc6a9, Slc71a2, Slc72a1, Slc75a1, Slc7a1, Slc7a11, Slc7a2, Slc7a5, Slc7a6, Slc8a1, Slc8a2, Slc8b1,
Slc9a1, Slc9a6, Slc9a8, Slc9a9, Slco1a1, Slco1b2, Slco1c1, Slco3a1, Slco4a1, Slf1, Slf2, Slfn1, Slfn2, Slfn3, Slfn8, Slirp, Slit2, Slitrk3, Slk, Slmap, Sltm, Slx4, Slx4ip, Slx9, Smad1,
Smad2, Smad3, Smad4, Smad5, Smagp, Smap1, Smarca2, Smarca4, Smarca5, Smarcad1, Smarcal1, Smarcc1, Smarcc2, Smarcd1, Smarcd2, Smarce1, Smc1a, Smc2, Smc3, Smc4, Smc5, Smc6, Smchd1, Smcr8, Smdt1,
Smg1, Smg5, Smg7, Smg8, Smim12, Smim13, Smim14, Smim15, Smim30, Smim7, Smndc1, Smoc1, Smoc2, Smox, Smpd3, Smpd4, Smpdl3a, Smtn, Smu1, Smug1, Smurf1, Smurf2, Smyd5, Snai1, Snai2,
Snap23, Snap25, Snap29, Snap91, Snapc1, Snapc2, Snapc3, Snapin, Snca, Snhg11, Snip1, Snn, Snrk, Snrnp200, Snrnp27, Snrnp40, Snrnp48, Snrnp70, Snrpa, Snrpa1, Snrpd3, Sntb1, Sntb2, Snw1, Snx12,
Snx13, Snx16, Snx17, Snx18, Snx19, Snx2, Snx20, Snx25, Snx27, Snx29, Snx3, Snx30, Snx33, Snx5, Snx7, Snx9, Soat1, Sobp, Socs1, Socs2, Socs3, Socs4, Socs5, Socs6, Son,
Sorbs2, Sorl1, Sort1, Sos1, Sos2, Sowahc, Sox11, Sox12, Sox4, Sox6, Sox8, Sox9, Sp1, Sp100, Sp3, Sp4, Sp8, Spaca6, Spag7, Spag9, Sparc, Sparcl1, Spart, Spast, Spata13,
Spata6, Spc24, Spcs2, Spcs3, Spdl1, Specc1, Spen, Spg11, Spg21, Sphk2, Spin1, Spin4, Spire1, Spock2, Spop, Spopl, Spp1, Sppl2a, Sppl2b, Sppl3, Spred1, Spred2, Spry2, Spryd3, Spryd4,
Sptan1, Sptb, Sptbn1, Sptbn2, Sptlc1, Sptlc2, Sptssa, Spty2d1, Sqstm1, Srbd1, Src, Srcap, Srcin1, Srd5a1, Srebf1, Srebf2, Srek1, Srek1ip1, Srf, Srfbp1, Srgap2, Srgap3, Srgn, Sri, Srp19,
Srp68, Srp72, Srp9, Srpk1, Srpk2, Srpra, Srprb, Srpx2, Srr, Srrm1, Srrm2, Srrm4, Srrt, Srsf1, Srsf10, Srsf11, Srsf2, Srsf3, Srsf4, Srsf5, Srsf6, Srsf7, Srxn1, Ss18, Ss18l1,
Ssb, Ssc4d, Ssh1, Ssh2, Ssh3, Sspn, Ssr1, Ssr3, Ssr4, Ssrp1, Ssx2ip, St13, St3gal1, St3gal4, St3gal5, St6gal1, St6galnac4, St6galnac6, St7, St7l, St8sia1, St8sia4, St8sia6, Stab1, Stag1,
Stag2, Stam, Stam2, Stambpl1, Stard13, Stard4, Stard5, Stard7, Stard9, Stat1, Stat2, Stat3, Stat5a, Stat5b, Stat6, Stau1, Stau2, Stbd1, Stc1, Stc2, Steap2, Steap3, Steap4, Stim1, Stim2,
Stk11, Stk11ip, Stk17b, Stk24, Stk25, Stk26, Stk3, Stk35, Stk38, Stk38l, Stk39, Stk4, Stk40, Stom, Ston1, Ston2, Stox2, Stra6l, Stradb, Strap, Strbp, Strip1, Strn, Strn3, Strn4,
Stt3a, Stx11, Stx12, Stx16, Stx17, Stx2, Stx5a, Stx7, Stxbp3, Stxbp5, Sub1, Sucla2, Suclg1, Suclg2, Suco, Suds3, Sufu, Sugct, Sugp1, Sugt1, Sulf1, Sumf1, Sumf2, Sumo3, Sun1,
Sun2, Suox, Supt16, Supt20, Supt5, Supt6, Supv3l1, Surf4, Susd1, Susd3, Susd6, Suv39h1, Suv39h2, Svil, Svop, Swap70, Swsap1, Swt1, Sympk, Syn1, Syncrip, Syne1, Syne2, Syne3, Synj1,
Synj2, Synpo2, Synpo2l, Synpr, Synrg, Syp, Sypl1, Syt1, Syt11, Syt14, Sytl2, Szrd1, Szt2, Tab2, Tab3, Tacc1, Tacc2, Tacc3, Tada1, Taf1, Taf10, Taf15, Taf1a, Taf2, Taf3,
Taf4, Taf4b, Taf5, Taf5l, Taf6, Taf7, Taf9, Taf9b, Tagln, Tagln2, Tagln3, Taldo1, Tanc1, Tanc2, Tango2, Tank, Taok1, Taok3, Tap1, Tapt1, Tarbp1, Tars1, Tars2, Tasor, Tasor2,
Tasp1, Tatdn2, Tax1bp1, Tbc1d1, Tbc1d10a, Tbc1d10c, Tbc1d12, Tbc1d14, Tbc1d15, Tbc1d19, Tbc1d20, Tbc1d22a, Tbc1d22b, Tbc1d23, Tbc1d24, Tbc1d25, Tbc1d2b, Tbc1d30, Tbc1d31, Tbc1d5, Tbc1d7, Tbc1d8, Tbc1d8b, Tbc1d9b, Tbca,
Tbccd1, Tbcd, Tbce, Tbcel, Tbck, Tbk1, Tbl1x, Tbl1xr1, Tbl2, Tbp, Tbpl1, Tbrg4, Tbx15, Tbx21, Tbx3, Tceanc, Tceanc2, Tcerg1, Tcf12, Tcf20, Tcf25, Tcf4, Tcf7l2, Tcirg1, Tcof1,
Tcp1, Tdo2, Tdrd3, Tdrd7, Tead1, Tead3, Tead4, Tec, Tecpr1, Tecpr2, Tef, Tek, Tenm3, Tent2, Tent4a, Tent4b, Tent5a, Tent5c, Tep1, Terf2, Terf2ip, Tes, Tesk2, Tet1, Tet2,
Tex10, Tex15, Tex2, Tex261, Tex264, Tex30, Tfam, Tfap4, Tfdp1, Tfdp2, Tfe3, Tfec, Tfg, Tfip11, Tfpi, Tfrc, Tgfb1, Tgfb2, Tgfb3, Tgfbr1, Tgfbr2, Tgfbr3, Tgfbrap1, Tgif1, Tgif2,
Tgm1, Tgm2, Tgoln1, Tgs1, Tgtp1, Tgtp2, Thada, Thap11, Thap12, Thap2, Thbd, Thbs1, Themis, Thoc1, Thoc2, Thoc3, Thoc5, Thrap3, Thumpd3, Thy1, Tia1, Tial1, Tiam1, Ticam1, Ticrr,
Tifa, Tigd2, Timeless, Timm10, Timm17a, Timm21, Timm29, Timm8b, Timm9, Timmdc1, Timp1, Timp2, Timp3, Tinf2, Tiparp, Tipin, Tiprl, Tjap1, Tjp1, Tjp2, Tkt, Tlcd1, Tlcd3a, Tle1, Tle3,
Tle4, Tlk1, Tlk2, Tln1, Tln2, Tlnrd1, Tlr13, Tlr4, Tlr7, Tlr9, Tm2d3, Tm4sf1, Tm6sf1, Tm6sf2, Tm7sf2, Tm7sf3, Tm9sf1, Tm9sf2, Tm9sf3, Tm9sf4, Tmbim4, Tmbim6, Tmcc1, Tmco1, Tmco4,
Tmco6, Tmed3, Tmed4, Tmed5, Tmed7, Tmed9, Tmeff1, Tmem101, Tmem106b, Tmem109, Tmem11, Tmem120a, Tmem123, Tmem126a, Tmem127, Tmem128, Tmem129, Tmem131, Tmem131l, Tmem135, Tmem138, Tmem143, Tmem147, Tmem150a, Tmem151b,
Tmem154, Tmem161b, Tmem164, Tmem165, Tmem167, Tmem167b, Tmem168, Tmem170, Tmem170b, Tmem175, Tmem176a, Tmem178b, Tmem179b, Tmem181a, Tmem182, Tmem183a, Tmem184b, Tmem185a, Tmem185b, Tmem186, Tmem19, Tmem200b, Tmem201, Tmem205, Tmem209,
Tmem214, Tmem220, Tmem245, Tmem256, Tmem259, Tmem260, Tmem263, Tmem268, Tmem33, Tmem38a, Tmem39a, Tmem39b, Tmem40, Tmem43, Tmem45a, Tmem47, Tmem50b, Tmem59, Tmem60, Tmem63a, Tmem63b, Tmem64, Tmem65, Tmem68, Tmem71,
Tmem87a, Tmem87b, Tmem94, Tmem98, Tmem9b, Tmf1, Tmod2, Tmod3, Tmpo, Tmppe, Tmprss6, Tmt1a, Tmt1b, Tmtc2, Tmtc3, Tmub1, Tmx1, Tmx3, Tmx4, Tnf, Tnfaip1, Tnfaip2, Tnfaip3, Tnfaip8, Tnfaip8l1,
Tnfrsf11a, Tnfrsf12a, Tnfrsf18, Tnfrsf1a, Tnfrsf1b, Tnfrsf26, Tnfrsf4, Tnfrsf9, Tnfsf10, Tnfsf11, Tnfsf8, Tnik, Tnip1, Tnip3, Tnks, Tnks2, Tnnc1, Tnnc2, Tnnt1, Tnnt3, Tnpo1, Tnpo2, Tnpo3, Tnrc18, Tnrc6a,
Tnrc6b, Tnrc6c, Tns1, Tns2, Tns3, Tob1, Tob2, Tollip, Tomm70a, Top1mt, Top2a, Top2b, Top3b, Topbp1, Topors, Tor1aip2, Tor2a, Tor3a, Tor4a, Tox, Tox4, Tpcn1, Tpd52l2, Tpgs2, Tpi1,
Tpm1, Tpm3, Tpm4, Tpp1, Tpp2, Tppp3, Tpr, Tpra1, Tpst1, Tpst2, Tpx2, Tra2a, Tra2b, Trabd2b, Tradd, Traf1, Traf3, Traf4, Traf6, Trafd1, Trak1, Trak2, Tram1, Tram2, Trank1,
Trap1, Trappc1, Trappc10, Trappc11, Trappc12, Trappc13, Trappc2, Trappc2l, Trappc4, Trappc8, Treml6, Trhde, Trib1, Trib2, Trib3, Trim11, Trim13, Trim16, Trim2, Trim23, Trim24, Trim25, Trim27, Trim28, Trim30a,
Trim32, Trim33, Trim35, Trim37, Trim44, Trim5, Trim56, Trim59, Trim63, Trim68, Trim72, Trim8, Trio, Triobp, Trip11, Trip12, Trip13, Trip4, Trir, Trmt10c, Trmt11, Trmt1l, Trmt2a, Trmt5, Trmt6,
Trnt1, Trp53, Trp53bp1, Trp53bp2, Trp53i13, Trp53inp1, Trp53inp2, Trp53rkb, Trpc4ap, Trpm4, Trpm7, Trps1, Trrap, Tsc1, Tsc2, Tsc22d1, Tsc22d2, Tsc22d3, Tshz1, Tshz2, Tshz3, Tsku, Tsn, Tspan11, Tspan13,
Tspan18, Tspan2, Tspan3, Tspan31, Tspan32, Tspan4, Tspan5, Tspan7, Tspan9, Tspo, Tspyl1, Tspyl3, Tsr1, Tstd3, Ttbk2, Ttc14, Ttc17, Ttc19, Ttc28, Ttc3, Ttc33, Ttc38, Ttc39b, Ttc7, Ttc8,
Ttc9, Ttc9c, Ttf2, Tti1, Ttk, Ttll12, Ttll4, Ttll5, Ttll7, Ttn, Ttpa, Ttpal, Ttr, Ttyh2, Ttyh3, Tuba1a, Tuba4a, Tubb2a, Tubb5, Tubb6, Tube1, Tubgcp3, Tubgcp5, Tubgcp6, Tuft1,
Tulp4, Tusc2, Tut1, Tut4, Tut7, Tvp23b, Twf1, Twnk, Twsg1, Txk, Txlna, Txlnb, Txn1, Txn2, Txndc11, Txndc12, Txndc16, Txndc5, Txndc9, Txnip, Txnl1, Txnrd1, Tyk2, U2af1, U2af2,
U2surp, Uap1l1, Uba1, Uba2, Uba3, Uba6, Ubac1, Ubac2, Ubap1, Ubap2, Ubap2l, Ubash3b, Ube2a, Ube2c, Ube2d1, Ube2d2a, Ube2d3, Ube2f, Ube2g1, Ube2g2, Ube2h, Ube2i, Ube2j1, Ube2k, Ube2l3,
Ube2n, Ube2o, Ube2q1, Ube2q2, Ube2r2, Ube2t, Ube2v2, Ube2w, Ube2z, Ube3a, Ube3b, Ube4a, Ube4b, Ubfd1, Ubiad1, Ubl3, Ubl7, Ubn1, Ubn2, Ubp1, Ubqln1, Ubr1, Ubr2, Ubr3, Ubr4,
Ubr5, Ubxn2b, Ubxn4, Ubxn7, Uck2, Ucp2, Uevld, Ufd1, Ufm1, Ufsp2, Ugcg, Ugdh, Uggt1, Uggt2, Ugp2, Ugt1a1, Ugt2b1, Ugt2b34, Ugt2b35, Ugt2b36, Ugt3a1, Ugt8a, Uhmk1, Uhrf2, Ulbp1,
Ulk1, Ulk2, Ulk3, Umad1, Umps, Unc119b, Unc13a, Unc13d, Unc45b, Unc50, Unc5cl, Unc93b1, Unk, Unkl, Uox, Upf1, Upf2, Upf3b, Upp1, Upp2, Uqcc1, Uqcc4, Uqcc6, Uqcr10, Uqcrc1,
Uqcrc2, Uqcrfs1, Urad, Urb1, Urgcp, Uri1, Urm1, Uroc1, Usf1, Usf3, Uso1, Usp1, Usp10, Usp12, Usp13, Usp14, Usp15, Usp18, Usp19, Usp2, Usp20, Usp22, Usp24, Usp25, Usp27x,
Usp28, Usp3, Usp31, Usp32, Usp33, Usp36, Usp37, Usp38, Usp39, Usp4, Usp42, Usp45, Usp46, Usp47, Usp48, Usp49, Usp5, Usp53, Usp54, Usp7, Usp8, Usp9x, Uspl1, Ust, Utp11,
Utp14a, Utp14b, Utp15, Utp18, Utp20, Utp23, Utp25, Utp4, Utp6, Utrn, Uty, Uxs1, Vamp1, Vamp2, Vamp3, Vamp4, Vapa, Vars1, Vars2, Vash2, Vasn, Vat1, Vav2, Vav3, Vbp1,
Vcam1, Vcan, Vcf1, Vcl, Vcp, Vcpkmt, Vdac1, Vdac3, Vegfa, Vezf1, Vezt, Vgll3, Vgll4, Vhl, Vim, Vipas39, Virma, Vkorc1, Vkorc1l1, Vldlr, Vma22, Vopp1, Vps11, Vps13a, Vps13b,
Vps13c, Vps13d, Vps18, Vps26a, Vps26b, Vps26c, Vps28, Vps29, Vps33a, Vps35, Vps35l, Vps36, Vps37b, Vps37c, Vps39, Vps41, Vps45, Vps4b, Vps52, Vps53, Vps54, Vps8, Vsig4, Vsir, Vtn,
Vwa5a, Vwa8, Vwce, Wac, Wapl, Wars1, Wasf2, Washc2, Washc4, Washc5, Wbp11, Wbp2, Wbp4, Wdfy1, Wdfy2, Wdfy3, Wdfy4, Wdhd1, Wdpcp, Wdr1, Wdr11, Wdr13, Wdr20, Wdr26, Wdr3,
Wdr33, Wdr36, Wdr37, Wdr4, Wdr43, Wdr44, Wdr45, Wdr45b, Wdr47, Wdr48, Wdr5, Wdr59, Wdr6, Wdr62, Wdr77, Wdr82, Wdr83os, Wdr91, Wee1, Wipf1, Wipf2, Wipi2, Wiz, Wls, Wnt9a,
Wrn, Wrnip1, Wsb1, Wsb2, Wtap, Wwc1, Wwc2, Wwp1, Wwp2, Wwtr1, Xab2, Xaf1, Xbp1, Xcl1, Xiap, Xkr5, Xpc, Xpnpep1, Xpnpep3, Xpo1, Xpo4, Xpo5, Xpo6, Xpot, Xpr1,
Xrcc1, Xrcc2, Xrcc4, Xrcc5, Xrcc6, Xrn1, Xrn2, Xtbd1, Xxylt1, Xylt1, Xylt2, Yaf2, Yap1, Yars1, Ybx3, Yeats2, Yeats4, Yes1, Yif1b, Yipf1, Yipf2, Yipf3, Yipf4, Yipf5, Yipf6,
Ykt6, Ylpm1, Yme1l1, Yod1, Ypel2, Ypel5, Yrdc, Ythdc1, Ythdc2, Ythdf1, Ythdf2, Ythdf3, Ywhab, Ywhae, Ywhag, Ywhah, Yy1, Zbtb1, Zbtb10, Zbtb11, Zbtb18, Zbtb20, Zbtb21, Zbtb26, Zbtb33,
Zbtb34, Zbtb35, Zbtb37, Zbtb38, Zbtb39, Zbtb4, Zbtb40, Zbtb41, Zbtb42, Zbtb43, Zbtb44, Zbtb47, Zbtb49, Zbtb5, Zbtb6, Zbtb7a, Zbtb7b, Zbtb7c, Zc2hc1a, Zc3h12c, Zc3h12d, Zc3h13, Zc3h14, Zc3h15, Zc3h4,
Zc3h6, Zc3h7a, Zc3h7b, Zc3h8, Zc3hav1, Zc3hav1l, Zcchc14, Zcchc17, Zcchc2, Zcchc24, Zcchc3, Zcchc7, Zcchc8, Zcchc9, Zdhhc13, Zdhhc14, Zdhhc17, Zdhhc18, Zdhhc2, Zdhhc20, Zdhhc21, Zdhhc3, Zdhhc4, Zdhhc5, Zdhhc7,
Zdhhc8, Zdhhc9, Zeb1, Zeb2, Zer1, Zfand2a, Zfand3, Zfand5, Zfand6, Zfat, Zfhx3, Zfhx4, Zfp1007, Zfp106, Zfp11, Zfp110, Zfp111, Zfp113, Zfp119a, Zfp119b, Zfp120, Zfp14, Zfp141, Zfp143, Zfp146,
Zfp148, Zfp207, Zfp217, Zfp229, Zfp236, Zfp248, Zfp26, Zfp263, Zfp266, Zfp275, Zfp276, Zfp280b, Zfp280c, Zfp280d, Zfp281, Zfp282, Zfp292, Zfp318, Zfp319, Zfp322a, Zfp326, Zfp346, Zfp36, Zfp365, Zfp369,
Zfp36l1, Zfp36l2, Zfp386, Zfp39, Zfp395, Zfp398, Zfp407, Zfp408, Zfp433, Zfp445, Zfp451, Zfp46, Zfp462, Zfp507, Zfp512, Zfp512b, Zfp516, Zfp518a, Zfp52, Zfp53, Zfp54, Zfp568, Zfp58, Zfp592, Zfp597,
Zfp598, Zfp599, Zfp60, Zfp605, Zfp607a, Zfp608, Zfp609, Zfp62, Zfp626, Zfp638, Zfp644, Zfp652, Zfp653, Zfp654, Zfp655, Zfp664, Zfp668, Zfp687, Zfp697, Zfp703, Zfp704, Zfp708, Zfp709, Zfp710, Zfp712,
Zfp729a, Zfp729b, Zfp740, Zfp746, Zfp748, Zfp758, Zfp760, Zfp763, Zfp768, Zfp770, Zfp780b, Zfp781a, Zfp788, Zfp800, Zfp809, Zfp81, Zfp825, Zfp827, Zfp830, Zfp831, Zfp869, Zfp871, Zfp90, Zfp91, Zfp930,
Zfp933, Zfp934, Zfp935, Zfp937, Zfp938, Zfp942, Zfp943, Zfp945, Zfp948, Zfp950, Zfp951, Zfp952, Zfp953, Zfp955b, Zfp958, Zfp959, Zfp961, Zfp97, Zfp970, Zfp971, Zfp991, Zfr, Zfta, Zfx, Zfyve16,
Zfyve19, Zfyve21, Zfyve26, Zfyve9, Zhx1, Zhx3, Zic1, Zik1, Zim1, Zkscan1, Zkscan17, Zkscan3, Zkscan7, Zkscan8, Zmat1, Zmat2, Zmat3, Zmiz1, Zmiz2, Zmpste24, Zmym1, Zmym2, Zmym3, Zmym4, Zmym5,
Zmynd11, Zmynd8, Znfx1, Znrf1, Znrf2, Znrf3, Zranb1, Zranb2, Zranb3, Zrsr2, Zscan26, Zswim3, Zswim8, Zup1, Zwilch, Zwint, Zxdb, Zxdc, Zyg11b, Zyx, Zzef1, Zzz3

Targets supported by HITS-CLIP, qCLASH (92):
- Phaf1 (phagosome assembly factor 1)
- Fchsd2 (FCH and double SH3 domains 2)
- Scd2 (stearoyl-Coenzyme A desaturase 2)
- Tet3 (tet methylcytosine dioxygenase 3)
- Skil (SKI-like proto-oncogene)
- Cpsf1 (cleavage and polyadenylation specific factor 1)
- Ube3c (ubiquitin protein ligase E3C)
- Mier1 (MEIR1 treanscription regulator)
- Crebl2 (cAMP responsive element binding protein-like 2)
- Togaram1 (TOG array regulator of axonemal microtubules 1)
- Gna11 (guanine nucleotide binding protein, alpha 11)
- Ints13 (integrator complex subunit 13)
- Eif3c (eukaryotic translation initiation factor 3, subunit C)
- Septin10 (septin 10)
- Aspscr1 (ASPSCR1 tether for SLC2A4, UBX domain containing)
- Slc24a3 (solute carrier family 24 (sodium/potassium/calcium exchanger), member 3)
- Egr1 (early growth response 1)
- Prpf18 (pre-mRNA processing factor 18)
- Foxo1 (forkhead box O1)
- Sft2d2 (SFT2 domain containing 2)
- Raver1 (ribonucleoprotein, PTB-binding 1)
- Nbeal2 (neurobeachin-like 2)
- Rpl4 (ribosomal protein L4)
- Ngrn (neugrin, neurite outgrowth associated)
- Dcun1d2 (defective in cullin neddylation 1 domain containing 2)
- Mbip (MAP3K12 binding inhibitory protein 1)
- Fbxl5 (F-box and leucine-rich repeat protein 5)
- Wnk1 (WNK lysine deficient protein kinase 1)
- Grsf1 (G-rich RNA sequence binding factor 1)
- Kdm6a (lysine (K)-specific demethylase 6A)
- Pggt1b (protein geranylgeranyltransferase type I, beta subunit)
- Tardbp (TAR DNA binding protein)
- Noc3l (NOC3 like DNA replication regulator)
- Npm1 (nucleophosmin 1)
- Stt3b (STT3, subunit of the oligosaccharyltransferase complex, homolog B (S. cerevisiae))
- Tmem38b (transmembrane protein 38B)
- Cbx6 (chromobox 6)
- Msl2 (MSL complex subunit 2)
- Zfc3h1 (zinc finger, C3H1-type containing)
- Vcpip1 (valosin containing protein (p97)/p47 complex interacting protein 1)
- Wbp1l (WW domain binding protein 1 like)
- Fbxo28 (F-box protein 28)
- Miso1 (mitochondrial inner membrane subdomain organizer 1)
- Top1 (topoisomerase (DNA) I)
- Nedd4 (neural precursor cell expressed, developmentally down-regulated 4)
- Brwd3 (bromodomain and WD repeat domain containing 3)
- Cd164 (CD164 antigen)
- Kdm2a (lysine (K)-specific demethylase 2A)
- Wasl (WASP like actin nucleation promoting factor)
- Urb2 (URB2 ribosome biogenesis 2 homolog (S. cerevisiae))
- Chd1 (chromodomain helicase DNA binding protein 1)
- Hif1an (hypoxia-inducible factor 1, alpha subunit inhibitor)
- Mylip (myosin regulatory light chain interacting protein)
- Tor1b (torsin family 1, member B)
- Serinc5 (serine incorporator 5)
- Arhgap11a (Rho GTPase activating protein 11A)
- Zfp367 (zinc finger protein 367)
- Atl3 (atlastin GTPase 3)
- Camsap1 (calmodulin regulated spectrin-associated protein 1)
- Abcg1 (ATP binding cassette subfamily G member 1)
- Adss2 (adenylosuccinate synthase 2)
- Fam120a (family with sequence similarity 120, member A)
- Scd1 (stearoyl-Coenzyme A desaturase 1)
- Dmxl2 (Dmx-like 2)
- Pola1 (polymerase (DNA directed), alpha 1)
- Api5 (apoptosis inhibitor 5)
- Ddx5 (DEAD box helicase 5)
- Cltc (clathrin heavy chain)
- Prc1 (protein regulator of cytokinesis 1)
- Gdi2 (GDP dissociation inhibitor 2)
- Atg14 (autophagy related 14)
- Usp34 (ubiquitin specific peptidase 34)
- Cacul1 (CDK2 associated, cullin domain 1)
- Birc6 (baculoviral IAP repeat-containing 6)
- Dolk (dolichol kinase)
- Suz12 (SUZ12 polycomb repressive complex 2 subunit)
- Gcsh (glycine cleavage system protein H (aminomethyl carrier))
- Btg1 (BTG anti-proliferation factor 1)
- Cd83 (CD83 antigen)
- Vps37a (vacuolar protein sorting 37A)
- Agfg1 (ArfGAP with FG repeats 1)
- Pten (phosphatase and tensin homolog)
- Laptm4a (lysosomal-associated protein transmembrane 4A)
- Zbed6 (zinc finger, BED type containing 6)
- Rnf139 (ring finger protein 139)
- Ddx17 (DEAD box helicase 17)
- Eif4a2 (eukaryotic translation initiation factor 4A2)
- Copb1 (coatomer protein complex, subunit beta 1)
- Ddx27 (DEAD box helicase 27)
- Slc35e1 (solute carrier family 35, member E1)
- Cdkn1b (cyclin dependent kinase inhibitor 1B)
- Prkacb (protein kinase, cAMP dependent, catalytic, beta)

Targets supported by qCLASH (16):
- Snrpb (small nuclear ribonucleoprotein B)
- Rpl23 (ribosomal protein L23)
- Rnf225 (ring finger protein 225)
- Zfp575 (zinc finger protein 575)
- mt-Nd6 (NADH dehydrogenase 6, mitochondrial)
- Npc1l1 (NPC1 like intracellular cholesterol transporter 1)
- Zfp706 (zinc finger protein 706)
- Ptprt (protein tyrosine phosphatase receptor type T)
- Tagap1 (T cell activation GTPase activating protein 1)
- Cygb (cytoglobin)
- Btf3l4b (basic transcription factor 3 like 4B)
- Tagap (T cell activation Rho GTPase activating protein)
- Cd69 (CD69 antigen)
- Rpl18a (ribosomal protein L18A)
- Itpa (inosine triphosphatase (nucleoside triphosphate pyrophosphatase))
- Treml1 (triggering receptor expressed on myeloid cells-like 1)
